Organism: Homo sapiens
Source: Harmonizome dataset CTD Gene-Chemical Interactions
Set type: chemical
Association: gene-chemical associations by manual literature curation
Measurement: association by literature curation

Genes (39):
- ABCA1 (ATP binding cassette subfamily A member 1)
- ABCG1 (ATP binding cassette subfamily G member 1)
- ACACA (acetyl-CoA carboxylase alpha)
- APOA1 (apolipoprotein A1)
- APOM (apolipoprotein M)
- CASP3 (caspase 3)
- CASP7 (caspase 7)
- CGA (glycoprotein hormones, alpha polypeptide)
- CPT1A (carnitine palmitoyltransferase 1A)
- DDIT3 (DNA damage inducible transcript 3)
- EIF2S1 (eukaryotic translation initiation factor 2 subunit alpha)
- FSHB (follicle stimulating hormone subunit beta)
- GPAM (glycerol-3-phosphate acyltransferase, mitochondrial)
- ICAM1 (intercellular adhesion molecule 1)
- IL10 (interleukin 10)
- IL1B (interleukin 1 beta)
- IL5 (interleukin 5)
- IL6 (interleukin 6)
- LIPE (lipase E, hormone sensitive type)
- MPO (myeloperoxidase)
- NCOA1 (nuclear receptor coactivator 1)
- NCOR1 (nuclear receptor corepressor 1)
- NR1H2 (nuclear receptor subfamily 1 group H member 2)
- NR1H3 (nuclear receptor subfamily 1 group H member 3)
- NR1H4 (nuclear receptor subfamily 1 group H member 4)
- NR1I2 (nuclear receptor subfamily 1 group I member 2)
- NR1I3 (nuclear receptor subfamily 1 group I member 3)
- PARP1 (poly(ADP-ribose) polymerase 1)
- RELA (RELA proto-oncogene, NF-kB subunit)
- RORA (RAR related orphan receptor A)
- RORC (RAR related orphan receptor C)
- RXRA (retinoid X receptor alpha)
- SESN2 (sestrin 2)
- SMAD3 (SMAD family member 3)
- SNCA (synuclein alpha)
- SREBF1 (sterol regulatory element binding transcription factor 1)
- STAR (steroidogenic acute regulatory protein)
- STAT1 (signal transducer and activator of transcription 1)
- TNF (tumor necrosis factor)

Gene list: TO-901317
Link: http://ctdbase.org/detail.go?type=chem&acc=C423915
